Organism: Homo sapiens
Source: Enrichr library lncHUB lncRNA Co-Expression
Set type: genes whose expression correlates most with the named gene across public RNA-seq samples
Resource: https://amp.pharm.mssm.edu/lnchub/

Genes (100):
ABCC12, ACBD3, ADAM29, ADSS2, AGR3, AIMP1, APPBP2, AR, ARID4B, ATOSA, BCDIN3D, BLVRA, C5AR2, CASD1, CCDC160, CCDC170, CFAP119, CHAD, CLDN25, COL10A1, COMMD3-BMI1, COPA, COPZ1, CT62, CYP4X1,
DEGS2, DNAJC1, EDEM3, ELOVL5, EPRS1, ESR1, EVL, FGD3, FOXA1, FSIP1, GALNT6, GASK1B, GATA3, GGCT, GGPS1, GOLGA5, GREB1L, ICA1, IL6ST, IRX5, KCNE4, KDM4B, KIAA0040, KIF16B, LDLRAD3,
LINC01556, LMX1B, LURAP1L, MAPKAPK2, MRPS30, MS4A14, NAALADL2, NAT1, NVL, ODF2, OPRPN, PAGR1, PAWR, PIK3R3, PKIB, PRKACB, PRRT3, PTPRT, RABEP1, SCGB2A2, SCUBE2, SCYL3, SEC16A, SEC23IP, SIAH2,
SIDT1, SLC19A2, SLC1A1, SLC35D4, SLC40A1, SLC50A1, SLITRK6, SPOPL, SREBF1, SRP9, SUCO, TBC1D9, TBL1XR1, TC2N, TMC3, TMEM25, TPRG1, TRPS1, TSPAN13, TTC6, XBP1, ZBTB18, ZBTB41, ZNF552, ZNF92

Set: LINC01208
